Organism: Rattus norvegicus
Source: Rat Genome Database disease ontology annotations
Evidence codes: IDA direct assay; IEP expression pattern; IMP mutant phenotype; ISO sequence orthology

Genes annotated directly (56):
- Kdr (kinase insert domain receptor): IEP PMID:20705122
- P2ry12 (purinergic receptor P2Y12): IMP PMID:20665560
- Cfl1 (cofilin 1): treatment, IEP PMID:27216618
- Itgam (integrin subunit alpha M): IEP PMID:15145554
- Src (SRC proto-oncogene, non-receptor tyrosine kinase): treatment, IEP PMID:33746000
- Scn10a (sodium voltage-gated channel alpha subunit 10): ISO from CTD PMID:18400411
- Drd2 (dopamine receptor D2): IEP PMID:22171983; IMP PMID:22902996
- Oprm1 (opioid receptor, mu 1): ISO from CTD PMID:14718584
- Scn9a (sodium voltage-gated channel alpha subunit 9): ISO from CTD PMID:19557861
- Cyp17a1 (cytochrome P450, family 17, subfamily a, polypeptide 1): ISO from CTD PMID:17720801
- Ntrk1 (neurotrophic receptor tyrosine kinase 1): ISO from CTD PMID:18400411
- Cxcr4 (C-X-C motif chemokine receptor 4): ISO from CTD PMID:17292584
- Tlr4 (toll-like receptor 4): IEP PMID:15145554
- Ctss (cathepsin S): IEP PMID:18700000; IMP PMID:17551020
- Ctsz (cathepsin Z): IEP PMID:18700000
- Foxp3 (forkhead box P3): IEP PMID:30858084 | treatment, ISO PMID:30858084
- Grm5 (glutamate metabotropic receptor 5): ISO from CTD PMID:19840219
- Mir221 (microRNA 221): treatment, IMP PMID:27059231
- Gfra1 (GDNF family receptor alpha 1): ISO from CTD PMID:18400411
- Fga (fibrinogen alpha chain): ISO from ClinVar PMID:25741868
- Tnf (tumor necrosis factor): ISO from CTD PMID:20846523
- Mir135b (microRNA 135b): ISO from CTD PMID:31432094
- Grk2 (G protein-coupled receptor kinase 2): treatment, IEP PMID:24216329
- Il10ra (interleukin 10 receptor subunit alpha): treatment, IMP PMID:29084866
- Gja1 (gap junction protein, alpha 1): ISO PMID:22951907
- Tnfsf8 (TNF superfamily member 8): ISO from CTD PMID:31432094
- Il10 (interleukin 10): IDA PMID:16949747 | treatment, IMP PMID:25078297; IMP PMID:29084866; ISO PMID:24077211
- Adra2a (adrenoceptor alpha 2A): IEP PMID:12946573
- Mir223 (microRNA 223): treatment, IDA PMID:28580822
- Nfatc1 (nuclear factor of activated T-cells 1): IEP PMID:23386250
- Adra2c (adrenoceptor alpha 2C): IEP PMID:12946573
- Cxcr2 (C-X-C motif chemokine receptor 2): ISO from CTD PMID:31432094
- Socs1 (suppressor of cytokine signaling 1): treatment, IEP PMID:27059231
- Drd1 (dopamine receptor D1): IEP PMID:22171983
- Mir208a (microRNA 208a): ISO from CTD PMID:31432094
- Prkg1 (protein kinase cGMP-dependent 1): ISO from CTD PMID:30152261
- Cacna2d1 (calcium voltage-gated channel auxiliary subunit alpha2delta 1): ISO from CTD PMID:17442347
- Spg11 (SPG11 vesicle trafficking associated, spatacsin): ISO from ClinVar PMID:17322883
- Htr1a (5-hydroxytryptamine receptor 1A): ISO PMID:31045847
- Il12b (interleukin 12B): ISO from CTD PMID:31432094
- Aqp9 (aquaporin 9): ameliorates, IMP PMID:31746418
- Ager (advanced glycosylation end product-specific receptor): ISO from CTD PMID:25014009
- Tac1 (tachykinin, precursor 1): ISO from CTD PMID:18400411
- Hmgb1 (high mobility group box 1): ISO from CTD PMID:25014009
- Mir154 (microRNA 154): IMP PMID:31746418
- Nos1 (nitric oxide synthase 1): treatment, IDA PMID:23342771
- Htr2c (5-hydroxytryptamine receptor 2C): ISO from CTD PMID:28011743
- Hnrnpu (heterogeneous nuclear ribonucleoprotein U): ISO from ClinVar PMID:22678713
- Gch1 (GTP cyclohydrolase 1): treatment, IMP PMID:19922668
- Grk1 (G protein-coupled receptor kinase 1): ISO from CTD PMID:31432094
- Pomc (proopiomelanocortin): treatment, IMP PMID:23624847
- Hsp90aa1 (heat shock protein 90 alpha family class A member 1): treatment, IEP PMID:39395636
- Nfatc4 (nuclear factor of activated T-cells 4): treatment, IEP PMID:23386250
- Mir135a2 (microRNA 135a-2): ISO from CTD PMID:31432094
- Gal (galanin and GMAP prepropeptide): ISO from CTD PMID:18400411
- Tgfb1 (transforming growth factor, beta 1): treatment, IEP PMID:24979268

Further genes annotated to more specific terms (5):
Bloc1s2, Ntrk2, Scn8a, Septin9, Tnfrsf1b

Disease: Neuralgia
Intense or aching pain that occurs along the course or distribution of a peripheral or cranial nerve.
Identifier: DOID:9005968
Synonyms: atypical neuralgia; Iliohypogastric Nerve Neuralgia; Ilioinguinal Neuralgia; Ilioinguinal Neuralgias; Nerve Pain; Neuralgias
Parent terms: is a peripheral nervous system disease; is a Pain
Child terms with annotated genes: amyotrophic neuralgia (1); Postherpetic Neuralgia (3); Sciatica (2)
